Organism: Rattus norvegicus
Source: Rat Genome Database disease ontology annotations
Evidence codes: ISO sequence orthology

Genes annotated directly (2):
- Ubqln1 (ubiquilin 1): ISO from ClinVar PMID:26539891
- Sigmar1 (sigma non-opioid intracellular receptor 1): ISO from OMIM; ISO from ClinVar PMID:16199547

Genes annotated directly: ISO from ClinVar (8):
- Camta2 (calmodulin binding transcription activator 2)
- Clip1 (CAP-GLY domain containing linker protein 1)
- Haus7 (HAUS augmin-like complex, subunit 7)
- Islr2 (immunoglobulin superfamily containing leucine-rich repeat 2)
- Ppp2r5b (protein phosphatase 2, regulatory subunit B', beta)
- Sec61b (SEC61 translocon subunit beta)
- Slc25a16 (solute carrier family 25 member 16)
- Trpm7 (transient receptor potential cation channel, subfamily M, member 7)

Disease: amyotrophic lateral sclerosis type 16
An amyotrophic lateral sclerosis that has material basis in mutation in the SIGMAR1 gene (SETX) on chromosome 9.
Identifier: DOID:0060207
Synonyms: ALS16; amyotrophic lateral sclerosis 16; amyotrophic lateral sclerosis 16, juvenile
Parent terms: is a amyotrophic lateral sclerosis
